Organism: Caenorhabditis elegans
Source: WormEnrichr library Coexpression Predicted GO Biological Process 2018
Set type: genes predicted for the term from their co-expression with genes already linked to it

Genes (200):
aat-5, abts-3, acr-19, acr-2, acy-1, acy-2, aex-3, aex-6, amt-3, avr-14, bug-1, cab-1, cal-4, casy-1, cat-1, cca-1, ccb-1, cccp-1, cdk-14, cdka-1, cdkl-1, ceh-18, ceh-24, cfi-1, cha-1,
che-12, cho-1, cka-2, ckk-1, ckr-2, clip-1, cmk-1, cpna-4, cpna-5, daf-37, daf-5, dat-1, dgk-1, dlk-1, dop-1, dop-2, dop-3, dop-5, dyc-1, dyn-1, eat-4, egl-19, egl-2, egl-21, egl-36,
egl-47, egl-8, exc-7, F10E7.9, F21D12.3, F54C9.7, feh-1, flp-1, flp-18, flp-9, frm-3, gar-1, gar-2, gar-3, gbb-1, gbb-2, gcy-8, glc-3, glc-4, glr-1, glr-3, glr-5, gnrr-4, gpa-14, gpa-2,
gpa-3, gpa-7, gpcp-1, hif-1, ida-1, inpp-1, ins-1, irk-1, jnk-1, jph-1, kcc-2, kcnl-2, kin-1, kin-2, kin-29, klu-1, lad-2, lev-1, lgc-38, lgc-39, lgc-41, lgc-46, lgc-55, lgc-56, lgc-57,
lgc-58, lin-14, lron-14, M03C11.1, madd-4, mapk-15, marc-5, mec-1, mec-2, mec-4, mec-9, mgl-3, nca-2, ncx-4, nlg-1, nlp-14, npr-16, npr-18, npr-27, npr-3, olrn-1, pde-1, pde-3, pde-4, pdfr-1,
plc-1, ptb-1, ptl-1, ptp-3, qui-1, rab-3, rab-37, rbf-1, rga-6, rgs-3, rimb-1, sad-1, saeg-1, sbt-1, scd-2, sem-4, ser-2, ser-7, slo-1, slo-2, snf-11, sng-1, snn-1, snt-1, snt-3,
snt-4, snt-7, sol-1, sta-1, sulp-1, svh-5, syd-1, tag-180, tax-6, tbc-16, tbc-8, tmc-1, tom-1, tpa-1, trk-1, trp-1, trp-2, twk-17, twk-29, twk-43, twnk-1, tyra-2, tyra-3, ubc-17, ubc-21,
unc-10, unc-103, unc-104, unc-13, unc-14, unc-17, unc-18, unc-2, unc-25, unc-31, unc-36, unc-4, unc-41, unc-43, unc-47, unc-49, unc-58, unc-64, unc-7, unc-73, unc-77, unc-79, unc-8, unc-80, unc-9

Gene set: regulation of synaptic transmission, glutamatergic (GO:0051966)
